Relations of Homo sapiens UBE2H in MSigDB transcription factor motif sets, through Pathway Commons

UBE2H has its expression controlled by ATF1; ATF2; ATF3; ATF4; CREB1; DBP; E4F1; EN1; FOXA1; FOXD1; FOXF2; FOXI1; FOXJ1; FOXL1; FOXO1; FOXO3; FOXO4; FOXQ1; GATA1; GATA2; GATA6; JUN; KLF12; LEF1; MAZ.
UBE2H has its expression controlled by MEIS1; MYB; NF1; NFIL3; NKX2-1; PAX2; REL; RELA; REPIN1; RXRB; SRF; STAT5A; TEF; TFAP2C; TFAP4.